Gene list: PMC8381897-IANN A 1966086 SM7865.docx-0-ABL1 ABL1
Species: Homo sapiens
Database: Enrichr library Rummagene kinases
Study: PMC8381897
Set type: gene sets mined from supplementary tables of open-access papers
Resource: https://rummagene.com/

Genes (25):
- ACVR1B (activin A receptor type 1B)
- AKT1 (AKT serine/threonine kinase 1)
- AKT2 (AKT serine/threonine kinase 2)
- AKT3 (AKT serine/threonine kinase 3)
- ALK (ALK receptor tyrosine kinase)
- ALOX12B (arachidonate 12-lipoxygenase, 12R type)
- AMER1 (APC membrane recruitment protein 1)
- APC (APC regulator of Wnt signaling pathway)
- AR (androgen receptor)
- ARAF (A-Raf proto-oncogene, serine/threonine kinase)
- ARID1A (AT-rich interaction domain 1A)
- ASXL1 (ASXL transcriptional regulator 1)
- ATM (ATM serine/threonine kinase)
- ATR (ATR checkpoint kinase)
- ATRX (ATRX chromatin remodeler)
- AXIN1 (axin 1)
- AXL (AXL receptor tyrosine kinase)
- BAP1 (BRCA1 associated deubiquitinase 1)
- BARD1 (BRCA1 associated RING domain 1)
- BCL2 (BCL2 apoptosis regulator)
- BCL2L1 (BCL2 like 1)
- BCL2L2 (BCL2 like 2)
- BCL6 (BCL6 transcription repressor)
- BCOR (BCL6 corepressor)
- BCORL1 (BCL6 corepressor like 1)
